Organism: Xenopus tropicalis
Source: Gene Ontology annotations
Aspect: biological process
Evidence codes: IBA biological aspect of ancestor

Genes annotated directly (2):
- crh (corticotropin releasing hormone): involved in, IBA
- crh.2 (corticotropin releasing hormone gene 2): involved in, IBA

GO term: positive regulation of corticotropin secretion
Any process that activates or increases the frequency, rate or extent of the regulated release of corticotropin hormone from a cell.
Identifier: GO:0051461
Synonyms: positive regulation of ACTH secretion; positive regulation of adrenocorticotropic hormone secretion; positive regulation of adrenocorticotropin secretion; positive regulation of adrenotropic hormone secretion; positive regulation of adrenotropin secretion; positive regulation of corticotropic hormone secretion
Parent terms: is a positive regulation of multicellular organismal process; is a regulation of corticotropin secretion; is a positive regulation of peptide hormone secretion
Regulates: positively regulates corticotropin secretion
